GO term: glyoxalase (glycolic acid-forming) activity
Species: Rattus norvegicus
Database: Gene Ontology annotations
Description: Catalysis of the reaction: glyoxal + H2O = glycolic acid. Catalysis occurs in the absence of a cofactor.
Identifier: GO:1990422
Parent terms: is a hydro-lyase activity
Aspect: molecular function
Evidence codes: ISO sequence orthology; ISS sequence or structural similarity

Genes annotated directly (1):
- Park7 (Parkinsonism associated deglycase): enables, ISS; ISO
